# regulation of post-transcriptional gene silencing

Organism: Rattus norvegicus
Source: Gene Ontology annotations
Aspect: biological process
Evidence codes: IEA electronic annotation

Any process that modulates the frequency, rate or extent of the inactivation of gene expression by a posttranscriptional mechanism.

Genes annotated directly (1):
- Focad (focadhesin): involved in, IEA

Further genes annotated to more specific terms (38):
Zmpste24, Tp53, Trub1, Fxr1, Elobl9, Pum2, Adar, Il6, Tent2, Elob, Bmp4, LOC134480734, Elavl1, Zfp36, Zc3h10, Zswim8, Dnd1, Tgfb1, Lin28b, Ago2, Hnf1a, Mir361, ENSRNOG00000066836, Tnrc6c, Fmr1,
Bcdin3d, Oip5-as1, Mael, Ripk1, Eloc, Mecp2, Stat3, Pum1, Mir154, Trim71, Lin28a, Tial1, Dgcr8

Identifier: GO:0060147
Synonyms: regulation of posttranscriptional gene silencing
Parent terms: is a regulation of gene expression
Regulates: regulates post-transcriptional gene silencing
Child terms with annotated genes: positive regulation of post-transcriptional gene silencing (13); negative regulation of post-transcriptional gene silencing (23); regulation of post-transcriptional gene silencing by regulatory ncRNA (38)
